# GO0015280 ligand gated sodium channel activity

Organism: Mus musculus
Source: miEAA, miRWalk GO mature

microRNAs (2):
mmu-miR-301b-3p mmu-miR-425-5p
